18354499-Table3
Homo sapiens, Harmonizome dataset GeneSigDB Published Gene Signatures

Study: PMID:18354499
Link: http://genesigdb.org/genesigdb/signaturedetail.jsp?signatureId=18354499-Table3
Set type: PubMedID
Association: gene-PubMedID associations by PubMedID of publication reporting gene signature
Measurement: association by data aggregation

Genes (54):
- AACS (acetoacetyl-CoA synthetase)
- ACACB (acetyl-CoA carboxylase beta)
- ACOX1 (acyl-CoA oxidase 1)
- ALDH3A2 (aldehyde dehydrogenase 3 family member A2)
- AOX1 (aldehyde oxidase 1)
- APOA4 (apolipoprotein A4)
- CCNA2 (cyclin A2)
- CD36 (CD36 molecule (CD36 blood group))
- CDK6 (cyclin dependent kinase 6)
- CDKN1A (cyclin dependent kinase inhibitor 1A)
- CDKN2A (cyclin dependent kinase inhibitor 2A)
- COL1A1 (collagen type I alpha 1 chain)
- CYP51A1 (cytochrome P450 family 51 subfamily A member 1)
- CYP7A1 (cytochrome P450 family 7 subfamily A member 1)
- DDC (dopa decarboxylase)
- DUSP8 (dual specificity phosphatase 8)
- DYRK3 (dual specificity tyrosine phosphorylation regulated kinase 3)
- EHHADH (enoyl-CoA hydratase and 3-hydroxyacyl CoA dehydrogenase)
- FADS2 (fatty acid desaturase 2)
- FASN (fatty acid synthase)
- FDFT1 (farnesyl-diphosphate farnesyltransferase 1)
- FDPS (farnesyl diphosphate synthase)
- GAPDH (glyceraldehyde-3-phosphate dehydrogenase)
- GCK (glucokinase)
- GMEB1 (glucocorticoid modulatory element binding protein 1)
- HK2 (hexokinase 2)
- IDI1 (isopentenyl-diphosphate delta isomerase 1)
- IGF2 (insulin like growth factor 2)
- INSIG1 (insulin induced gene 1)
- INSL6 (insulin like 6)
- ITPK1 (inositol-tetrakisphosphate 1-kinase)
- JUN (Jun proto-oncogene, AP-1 transcription factor subunit)
- LDLR (low density lipoprotein receptor)
- MAPK3 (mitogen-activated protein kinase 3)
- MSMO1 (methylsterol monooxygenase 1)
- MYC (MYC proto-oncogene, bHLH transcription factor)
- PLA2G6 (phospholipase A2 group VI)
- PLK2 (polo like kinase 2)
- PLK3 (polo like kinase 3)
- PLK4 (polo like kinase 4)
- PPARG (peroxisome proliferator activated receptor gamma)
- PPL (periplakin)
- PRKCA (protein kinase C alpha)
- RHOB (ras homolog family member B)
- SCD (stearoyl-CoA desaturase)
- SGK2 (serum/glucocorticoid regulated kinase 2)
- SQLE (squalene epoxidase)
- SRC (SRC proto-oncogene, non-receptor tyrosine kinase)
- STARD4 (StAR related lipid transfer domain containing 4)
- THRSP (thyroid hormone responsive)
- TOP2A (DNA topoisomerase II alpha)
- TUBA8 (tubulin alpha 8)
- VLDLR (very low density lipoprotein receptor)
- XDH (xanthine dehydrogenase)
